# MICOS complex

Organism: Candida dubliniensis CD36
Source: Gene Ontology annotations
Aspect: cellular component
Evidence codes: IEA electronic annotation

Mitochondrial inner membrane complex involved in maintenance of crista junctions, inner membrane architecture, and formation of contact sites to the outer membrane. In Saccharomyces cerevisiae the complex has six subunits: MIC10, MIC12, MIC19, MIC26, MIC27, and MIC60.

Genes annotated directly (2):
- CD36_11050 (uncharacterized protein): part of, IEA
- CD36_33000 (uncharacterized protein): part of, IEA

Identifier: GO:0061617
Synonyms: Fcj1 complex; MINOS complex; mitochondrial contact site and cristae organizing system; MitOS complex
Parent terms: is a inner mitochondrial membrane protein complex
